Cytarabine
Homo sapiens, Enrichr library MAGMA Drugs and Diseases

Set type: genes mapped to variants associated with a trait
Resource: https://github.com/nybell/drugsets/tree/main/DATA/GENESETS

Genes (41):
- RRM1 (ribonucleotide reductase catalytic subunit M1)
- FLT3 (fms related receptor tyrosine kinase 3)
- SLC22A12 (solute carrier family 22 member 12)
- POLB (DNA polymerase beta)
- RRM2 (ribonucleotide reductase regulatory subunit M2)
- CYP2C9 (cytochrome P450 family 2 subfamily C member 9)
- GSTP1 (glutathione S-transferase pi 1)
- DROSHA (drosha ribonuclease III)
- MED12L (mediator complex subunit 12L)
- RUNX1 (RUNX family transcription factor 1)
- CYP3A4 (cytochrome P450 family 3 subfamily A member 4)
- NT5C2 (5'-nucleotidase, cytosolic II)
- CYP2D6 (cytochrome P450 family 2 subfamily D member 6 (gene/pseudogene))
- WT1 (WT1 transcription factor)
- CYP2C19 (cytochrome P450 family 2 subfamily C member 19)
- CYP2E1 (cytochrome P450 family 2 subfamily E member 1)
- TYMS (thymidylate synthetase)
- RRM2B (ribonucleotide reductase regulatory TP53 inducible subunit M2B)
- GATA3 (GATA binding protein 3)
- CDA (cytidine deaminase)
- ABCC4 (ATP binding cassette subfamily C member 4 (PEL blood group))
- IKZF1 (IKAROS family zinc finger 1)
- SULT2B1 (sulfotransferase family 2B member 1)
- BMP7 (bone morphogenetic protein 7)
- KMT2A (lysine methyltransferase 2A)
- POLE (DNA polymerase epsilon, catalytic subunit)
- NT5C3A (5'-nucleotidase, cytosolic IIIA)
- EHMT2 (euchromatic histone lysine methyltransferase 2)
- POLA1 (DNA polymerase alpha 1, catalytic subunit)
- GATA1 (GATA binding protein 1)
- KIT (KIT proto-oncogene, receptor tyrosine kinase)
- POLD1 (DNA polymerase delta 1, catalytic subunit)
- TP53 (tumor protein p53)
- ABCB1 (ATP binding cassette subfamily B member 1)
- HSPA4 (heat shock protein family A (Hsp70) member 4)
- SLCO1B1 (solute carrier organic anion transporter family member 1B1)
- P2RY12 (purinergic receptor P2Y12)
- DOK5 (docking protein 5)
- CYP1A2 (cytochrome P450 family 1 subfamily A member 2)
- DCK (deoxycytidine kinase)
- NCOA3 (nuclear receptor coactivator 3)
